Organism: Homo sapiens
Source: miEAA, NPInter precursor

microRNAs (2):
- hsa-mir-32
- hsa-mir-137

microRNA set: NONHSAG000838
